GO term: 5'-adenylyl sulfate transmembrane transport
Species: Aspergillus nidulans FGSC A4
Database: Gene Ontology annotations
Description: The process in which 5'-adenylyl sulfate is transported across a membrane.
Identifier: GO:1902558
Synonyms: adenosine 5'-phosphosulfate transmembrane transport
Parent terms: is a purine ribonucleotide transport; is a adenine nucleotide transport; is a sulfur compound transport; is a purine-containing compound transmembrane transport; is a nucleotide transmembrane transport
Aspect: biological process
Evidence codes: IEA electronic annotation

Genes annotated directly (1):
- ANIA_05801 (putative mitochondrial carrier protein): involved in, IEA
